# Carbohydrate Derivative Catabolic Process (GO:1901136)

Organism: Homo sapiens
Source: Enrichr library GO Biological Process 2026
Set type: genes annotated to a Gene Ontology biological process
Resource: http://www.geneontology.org/

Genes (26):
AOAH, BPGM, FBXO17, FBXO2, FBXO27, FBXO44, FBXO6, FUCA1, GALE, GALK1, GALM, GALT, GBA1, GLB1, MAN2B1, MAN2B2, MANBA, NAGA, NCCRP1, NEU2, NEU4, NGLY1, OGA, PGM1, SCARB2,
STT3B
